microRNA set: GO0014033 neural crest cell differentiation
Species: Homo sapiens
Database: miEAA, miRWalk GO mature

microRNAs (31):
hsa-let-7b-5p hsa-let-7c-5p hsa-miR-130a-3p hsa-miR-130b-3p hsa-miR-146a-5p hsa-miR-155-5p hsa-miR-17-5p hsa-miR-182-5p hsa-miR-186-5p hsa-miR-18a-5p hsa-miR-199a-5p hsa-miR-19a-3p hsa-miR-19b-3p hsa-miR-20a-5p hsa-miR-21-5p hsa-miR-221-3p hsa-miR-223-3p hsa-miR-224-5p hsa-miR-26a-5p hsa-miR-26b-5p hsa-miR-301a-3p hsa-miR-30b-5p hsa-miR-335-5p hsa-miR-454-3p hsa-miR-483-3p
hsa-miR-628-3p hsa-miR-7-5p hsa-miR-744-5p hsa-miR-92a-3p hsa-miR-93-5p hsa-miR-940
